# Basilicata-Akhtar syndrome

Organism: Xenopus tropicalis
Source: Alliance of Genome Resources disease annotations
Evidence codes: IEA electronic annotation

A syndromic X-linked intellectual disability characterized by global developmental delay apparent from infancy, feeding difficulties, hypotonia, and poor or absent speech that has material basis in hemizygous or heterozygous mutation in the MSL3 gene on chromosome Xp22.2.

Associated genes (1):
- msl3 (MSL complex subunit 3): implicated via orthology, IEA based on MSL3 (Hsa)

Identifier: DOID:0111838
Synonyms: INTELLECTUAL DEVELOPMENTAL DISORDER, X-LINKED, SYNDROMIC, 36; MRXS36; MRXSBA; MSL3-RELATED CONDITION; syndromic X-linked mental retardation 36; syndromic X-linked mental retardation, Basilicata-Akhtar type
Parent terms: is a syndromic X-linked intellectual disability
